absent mature ovarian follicles
Mus musculus (genes given as human orthologs), Harmonizome dataset MPO Gene-Phenotype Associations

absence of ovarian follicles that are ready for ovulation and present a blanched spot (the follicular stigma) where the graafian follicle is about to rupture on the surface of the ovary; a first maturation (meiotic) division of the primary oocyte usually occurs just prior to rupture of the follicle (Mammalian Phenotype Ontology, MP_0001132)

Link: http://www.informatics.jax.org/searches/Phat.cgi?id=MP:0001132
Set type: phenotype
Association: gene-phenotype associations from phenotyping studies of knockout mice
Measurement: association by various assays depending on phenotype

Genes (30):
- STRA8 (stimulated by retinoic acid 8)
- FZD1 (frizzled class receptor 1)
- CYP27B1 (cytochrome P450 family 27 subfamily B member 1)
- VGF (VGF nerve growth factor inducible)
- KL (klotho)
- FSHB (follicle stimulating hormone subunit beta)
- SYCE3 (synaptonemal complex central element protein 3)
- ARID5B (AT-rich interaction domain 5B)
- GJA1 (gap junction protein alpha 1)
- IMMP2L (inner mitochondrial membrane peptidase subunit 2)
- LHCGR (luteinizing hormone/choriogonadotropin receptor)
- EGR1 (early growth response 1)
- HELQ (helicase, POLQ like)
- NPC1 (NPC intracellular cholesterol transporter 1)
- KISS1 (KiSS-1 metastasis suppressor)
- KISS1R (KISS1 receptor)
- SLX4 (SLX4 structure-specific endonuclease subunit)
- ESR1 (estrogen receptor 1)
- CGA (glycoprotein hormones, alpha polypeptide)
- CSF2 (colony stimulating factor 2)
- TEX12 (testis expressed 12)
- TAF4B (TATA-box binding protein associated factor 4b)
- FOXL2 (forkhead box L2)
- ZGLP1 (zinc finger GATA like protein 1)
- FADS2 (fatty acid desaturase 2)
- GDF9 (growth differentiation factor 9)
- VDR (vitamin D receptor)
- APC (APC regulator of Wnt signaling pathway)
- FSHR (follicle stimulating hormone receptor)
- SPO11 (SPO11 initiator of meiotic double strand breaks)
